Organism: Mus musculus
Source: miEAA, miRTarBase mature

microRNAs (8):
- mmu-miR-3097-5p
- mmu-miR-466i-5p
- mmu-miR-1903
- mmu-miR-466k
- mmu-miR-5123
- mmu-miR-466l-5p
- mmu-miR-466d-5p
- mmu-miR-409-5p

microRNA set: Dgkg
